Organism: Sus scrofa
Source: Gene Ontology annotations
Aspect: biological process
Evidence codes: IEA electronic annotation

Genes annotated directly (2):
- DLG2 (discs large MAGUK scaffold protein 2): involved in, IEA
- MAP1A (microtubule associated protein 1A): involved in, IEA

GO term: retrograde axonal protein transport
The directed movement of proteins along microtubules from the cell periphery toward the cell body in nerve cell axons.
Identifier: GO:0099642
Parent terms: is a retrograde axonal transport; is a axo-dendritic protein transport
